STK11IP (Homo sapiens): relations recorded in curated interaction databases

STK11IP interacts with ARID1A (BioGRID) [PMID 24981860]; ARID1B (BioGRID) [PMID 24981860]; ARID2 (BioGRID) [PMID 24981860]; ATF2 (BIND) [PMID 15546613]; ATG16L1 (BioGRID) [PMID 37689310]; BCL7C (IntAct/BioGRID) [PMID 24981860, 28514442]; BICRA (BioGRID) [PMID 24981860]; BRD7 (BioGRID) [PMID 24981860]; BRD9 (BioGRID) [PMID 24981860]; CDC42 (BioGRID) [PMID 31871319]; CDK20 (BioGRID) [PMID 33961781]; CLEC16A (BioGRID) [PMID 36538041]; COMMD1 (IntAct/BioGRID) [PMID 28514442, 33961781]; COMTD1 (IntAct/BioGRID) [PMID 26186194, 28514442, 33961781]; CTNNB1 (BIND) [PMID 15735679]; CUL3 (BioGRID) [PMID 35563538]; DPF1 (BioGRID) [PMID 24981860]; DPF2 (BioGRID) [PMID 24981860]; DPF3 (BioGRID) [PMID 24981860]; E2F1 (BIND) [PMID 11799067, 15619620]; E2F3 (BIND) [PMID 11799067]; E2F4 (BIND) [PMID 11799067, 15525513, 15782160]; EGLN3 (BioGRID) [PMID 26972000]; ESR1 (BIND) [PMID 15345050]; FBXW11 (BioGRID) [PMID 25515538].
STK11IP interacts with FLI1 (BIND) [PMID 16007217]; FMOD (BioGRID) [PMID 33961781]; FOXO3 (BIND) [PMID 15688014]; GLB1 (BioGRID) [PMID 33961781]; GPR45 (BioGRID) [PMID 33961781]; GPR55 (BioGRID) [PMID 33961781]; HIF1A (BIND) [PMID 15780936]; HSCB (IntAct/BioGRID) [PMID 28380382]; IFITM1 (BioGRID) [PMID 34709727]; ISLR (BioGRID) [PMID 26186194, 33961781]; JUN (BIND) [PMID 15546613]; KERA (IntAct/BioGRID) [PMID 28514442, 33961781]; KIF14 (BioGRID) [PMID 31586073]; LAMP2 (BioGRID) [PMID 34079125]; LAMP3 (BioGRID) [PMID 34079125]; LAMTOR1 (BioGRID) [PMID 34079125]; LINGO2 (IntAct/BioGRID) [PMID 28514442, 33961781]; LRRC32 (IntAct/BioGRID) [PMID 28514442, 33961781]; MAPK8 (IntAct/BioGRID) [PMID 26496610]; MBD1 (BIND) [PMID 14633992]; MBD2 (BIND) [PMID 14633992]; MBD3 (BIND) [PMID 14633992]; MECP2 (BIND) [PMID 14633992]; MEOX2 (BioGRID) [PMID 32296183]; MGARP (BioGRID) [PMID 33961781].
STK11IP interacts with MYC (BIND) [PMID 15780936]; NAAA (BioGRID) [PMID 33961781]; NPC1 (BioGRID) [PMID 33144569]; NTRK1 (BioGRID) [PMID 25921289]; NUBP2 (BioGRID) [PMID 33961781]; PBRM1 (BioGRID) [PMID 24981860]; PHF10 (BioGRID) [PMID 24981860]; POLR2A (BIND) [PMID 15899964]; RAB7A (BioGRID) [PMID 34432599]; RAB9A (IntAct/BioGRID) [PMID 29568061, 34079125]; RAC2 (BioGRID) [PMID 31871319]; RAC3 (BioGRID) [PMID 31871319]; RBL2 (BIND) [PMID 15525513]; RHOA (BioGRID) [PMID 31871319]; RHOB (BioGRID) [PMID 31871319, 34079125]; RHOC (BioGRID) [PMID 31871319]; RHOD (BioGRID) [PMID 31871319]; RHOG (BioGRID) [PMID 31871319]; RHOQ (BioGRID) [PMID 31871319]; RHOU (BioGRID) [PMID 31871319]; RND2 (BioGRID) [PMID 31871319]; SMAD4 (BioGRID/HPRD) [PMID 11741830, 21988832]; SMARCA2 (BioGRID) [PMID 24981860]; SMARCA4 (BioGRID) [PMID 24981860]; SMARCB1 (BioGRID) [PMID 24981860].
STK11IP interacts with SMARCC1 (BioGRID) [PMID 24981860]; SMARCD1 (BioGRID) [PMID 24981860]; SMARCD2 (BioGRID) [PMID 24981860]; SMARCD3 (BioGRID) [PMID 24981860]; SMARCE1 (BioGRID) [PMID 24981860]; SP1 (BIND) [PMID 15780936]; SRP14 (BioGRID) [PMID 33961781]; SS18 (BioGRID) [PMID 24981860]; SS18L1 (BioGRID) [PMID 24981860]; SSX2 (BioGRID) [PMID 24981860]; SSX2B (BioGRID) [PMID 24981860]; STK11 (BioGRID/HPRD) [PMID 11741830]; STX7 (BioGRID) [PMID 34079125]; TAF1 (BIND) [PMID 15899964, 15988478]; THTPA (BioGRID) [PMID 33961781]; TLR1 (BioGRID) [PMID 33961781]; TLR2 (IntAct/BioGRID) [PMID 28514442]; TLR4 (IntAct/BioGRID) [PMID 21903422]; TLR9 (IntAct/BioGRID) [PMID 21903422]; TMEM106B (BioGRID) [PMID 35271311]; TMEM192 (BioGRID) [PMID 33545068, 33961781]; TNIP2 (BioGRID) [PMID 27609421]; TOP3B (BioGRID) [PMID 35748872]; TP53 (BIND) [PMID 15780936, 16009130]; TRIM25 (BioGRID) [PMID 29117863].
STK11IP interacts with TRIM67 (BioGRID) [PMID 36215168]; UBE2DNL (IntAct) [PMID 19549727]; VASN (IntAct/BioGRID) [PMID 28514442, 33961781].